# GOBP_REGULATION_OF_SYNAPTIC_TRANSMISSION_CHOLINERGIC

Organism: Homo sapiens
Source: MSigDB 2026.2.Hs, GO biological process

regulation of synaptic transmission, cholinergic

Members (11):
ADORA2A, CHRNA3, SLC18A3, COLQ, TACR2, NALCN, HSPG2, TAC1, APP, ACHE, TACR1

Exact source: GO:0032222
